Relations of Homo sapiens THADA in curated interaction databases, through Pathway Commons

THADA interacts with AHCYL1 (BioGRID) [PMID 22939629]; ALDH3A2 (BioGRID) [PMID 26186194]; APEX1 (BioGRID) [PMID 28986522]; APLNR (IntAct/BioGRID) [PMID 28514442, 33961781]; AQP3 (BioGRID) [PMID 33961781]; ARL10 (BioGRID) [PMID 35844135]; ATG16L1 (BioGRID) [PMID 37689310]; ATN1 (IntAct) [PMID 32814053]; AVPR2 (BioGRID) [PMID 33961781]; BTNL9 (BioGRID) [PMID 33961781]; C11orf87 (BioGRID) [PMID 33961781]; C19orf38 (BioGRID) [PMID 33961781]; C3orf18 (BioGRID) [PMID 33961781]; C5AR1 (BioGRID) [PMID 33961781]; CA14 (IntAct/BioGRID) [PMID 26186194, 28514442, 33961781]; CCKBR (IntAct/BioGRID) [PMID 28514442, 33961781]; CCNF (BioGRID) [PMID 36114006]; CD226 (BioGRID) [PMID 33961781]; CD274 (IntAct/BioGRID) [PMID 26186194, 28514442, 33961781]; CD40 (BioGRID) [PMID 33961781]; CD70 (BioGRID) [PMID 33961781]; CD80 (BioGRID) [PMID 33961781]; CD83 (IntAct/BioGRID) [PMID 28514442, 33961781]; CDC42 (BioGRID) [PMID 31871319]; CFTR (IntAct/BioGRID) [PMID 26618866].
THADA interacts with CHRM4 (IntAct/BioGRID) [PMID 28514442, 33961781]; CLEC4A (BioGRID) [PMID 33961781]; COMTD1 (BioGRID) [PMID 33961781]; CUL3 (IntAct/BioGRID) [PMID 21145461, 35563538]; CYB5B (BioGRID) [PMID 33961781]; DNAJA1 (BioGRID) [PMID 33957083]; DNM1L (BioGRID) [PMID 32877691]; EDNRB (IntAct/BioGRID) [PMID 28514442, 33961781]; EFNA4 (BioGRID) [PMID 33961781]; EFNB1 (BioGRID) [PMID 33961781]; EGFR (BioGRID) [PMID 23956138]; F2RL1 (BioGRID) [PMID 33961781]; FAM174A (BioGRID) [PMID 33961781]; FAM234A (BioGRID) [PMID 33961781]; FPR1 (BioGRID) [PMID 33961781]; FXYD3 (BioGRID) [PMID 33961781]; FZD10 (IntAct/BioGRID) [PMID 28514442, 33961781]; GPR17 (BioGRID) [PMID 33961781]; GPR182 (BioGRID) [PMID 33961781]; GPR45 (BioGRID) [PMID 33961781]; GPR84 (BioGRID) [PMID 33961781]; GYPA (BioGRID) [PMID 33961781]; HCST (BioGRID) [PMID 33961781]; HNRNPL (BioGRID) [PMID 28611215]; IGBP1 (BioGRID) [PMID 22939629].
THADA interacts with ILVBL (IntAct/BioGRID) [PMID 28514442, 33961781]; KLK6 (IntAct) [PMID 32814053]; KRT8 (BioGRID) [PMID 34079125]; LMBR1L (BioGRID) [PMID 31073040]; LRRC25 (BioGRID) [PMID 33961781]; LYPD3 (BioGRID) [PMID 26186194]; MFSD4A (BioGRID) [PMID 33961781]; MGARP (BioGRID) [PMID 33961781]; MLNR (BioGRID) [PMID 33961781]; MLST8 (IntAct/BioGRID) [PMID 27173435]; MTOR (IntAct/BioGRID) [PMID 27173435]; NAA10 (IntAct/BioGRID) [PMID 28514442]; NPTN (BioGRID) [PMID 33961781]; NTRK1 (BioGRID) [PMID 25921289]; NUBP2 (BioGRID) [PMID 22939629]; OCIAD1 (BioGRID) [PMID 33961781]; OPALIN (BioGRID) [PMID 33961781]; OPRL1 (BioGRID) [PMID 33961781]; OPRM1 (IntAct/BioGRID) [PMID 28514442, 33961781]; OPTN (IntAct) [PMID 32814053]; P2RY10 (BioGRID) [PMID 33961781]; P2RY2 (BioGRID) [PMID 33961781]; P2RY8 (BioGRID) [PMID 33961781]; PACC1 (IntAct/BioGRID) [PMID 28514442, 33961781]; PDIA3 (IntAct/BioGRID) [PMID 30021884].
THADA interacts with PFN1 (BioGRID) [PMID 34079125]; PLEKHA4 (BioGRID) [PMID 31091453]; POU6F2 (IntAct/BioGRID) [PMID 32296183]; PRNP (BioGRID) [PMID 36543142]; PROKR1 (BioGRID) [PMID 33961781]; PSAT1 (BioGRID) [PMID 22939629]; S1PR1 (BioGRID) [PMID 33961781]; S1PR4 (BioGRID) [PMID 33961781]; SCN2B (IntAct/BioGRID) [PMID 26186194, 28514442, 33961781]; SEC23A (BioGRID) [PMID 22939629]; SEC24A (BioGRID) [PMID 22939629]; SIGLECL1 (IntAct/BioGRID) [PMID 28514442, 33961781]; SIN3A (BioGRID) [PMID 22939629]; SLC15A3 (IntAct/BioGRID) [PMID 30833792]; SLC16A11 (IntAct) [PMID 28666119]; SPN (BioGRID) [PMID 33961781]; SRXN1 (BioGRID) [PMID 22939629]; STAM (BioGRID) [PMID 22939629]; STAU1 (BioGRID) [PMID 30948266]; SULT1A1 (BioGRID) [PMID 22939629]; TACSTD2 (BioGRID) [PMID 33961781]; TES (BioGRID) [PMID 22939629]; TGOLN2 (BioGRID) [PMID 35696571]; TNFRSF1A (IntAct/BioGRID) [PMID 28514442, 33961781]; TOP3B (BioGRID) [PMID 35748872].
THADA interacts with TPST2 (BioGRID) [PMID 33961781]; TRIM66 (BioGRID) [PMID 31753913]; TRIM67 (BioGRID) [PMID 36215168]; TYROBP (BioGRID) [PMID 33961781]; UBA2 (BioGRID) [PMID 22939629]; UNC93B1 (IntAct/BioGRID) [PMID 30833792]; USHBP1 (IntAct/BioGRID) [PMID 25416956]; VASN (IntAct/BioGRID) [PMID 28514442, 33961781]; VIPR1 (BioGRID) [PMID 33961781]; VIPR2 (BioGRID) [PMID 33961781]; VIRMA (BioGRID) [PMID 29507755]; VSIG2 (IntAct/BioGRID) [PMID 26186194, 28514442, 33961781]; XPO4 (IntAct/BioGRID) [PMID 27173435]; XPO6 (IntAct/BioGRID) [PMID 27173435]; ZNRD2 (BioGRID) [PMID 22939629].